# Hic2 (hypermethylated in cancer 2)

Organism: Mus musculus
Source: ChIP-Atlas target genes
Method: ChIP-seq peaks within 1 kb of the transcription start site, averaged over public experiments; at most 1,000 genes are listed

Genes ranked by mean peak score (828):
Man2b2, Lmbr1l, Svop, AI661453, Cimip3, Shprh, Mfsd12, Eno1, Fkbp5, Cdkn2b, Dhx34, Pabpc4, Epb41l1, Zfp553, Naglu, Bcl9l, Erlin2, Kif23, Ei24, Slc48a1, Zfp292, Cdc42ep1, Ehd4, Tob2, Lats2,
Tmem170, Parva, Rbm47, Hdgf, Lxn, Pgk1, Il17re, Arhgef10l, S100a3, Ubac1, Xpo6, Runx1, Chd7, Dph5, Scamp1, Socs3, Zdhhc1, Sp2, Yif1b, Perp, Hes6, Wwtr1, Castor1, H3c15, H3c14,
Snx7, Plec, Snn, Actr3b, Hoxb9, Tspan17, Elovl7, Coro1c, Tmem217, Tbc1d22b, Unc5b, Hrh1, Hnrnpab, Erc2, Ggact, Rwdd1, Lss, Acp5, Map3k9, Iqch, Aagab, Rapgef3, Morf4l1, Trim59, Mtch1,
Pdxdc1, Mpv17l, Plpp2, Fam193b, Sh3bp5, Dpy19l4, Cyb5a, Sbno2, Micu2, Caprin1, Ccne2, Kiz, Oasl1, Dock9, Cisd3, Slc39a3, Syngr2, Urgcp, Prom2, Bmp2k, Kif16b, Bola3, Agap1, Lactb2, Atrn,
Anks3, Dnaaf8, Kmt5a, Cnksr1, Tirap, Nt5c, Hsd17b2, Mcur1, 2200002D01Rik, Nanos1, Auts2, Tmub1, Agps, Sft2d2, Bloc1s1, Rhot2, Mon1a, Tanc2, Bcl7b, Lsp1, Zhx1, Agpat5, 1700025G04Rik, Gnpat, Arhgef16,
Fsaf1, Irf6, Mrps23, Lmnb1, Syde2, Pdlim7, Nt5dc3, Metrnl, Hexim2, Ttc13, Nmt2, Arv1, Sema4b, Gclm, Pnkd, Dsc2, Fam161a, Bnip3l, Klf3, Yme1l1, Mastl, Or13d1, Minpp1, Ptms, Lrrc8c,
Aktip, Pard3, Tanc1, Plxnb2, Pdlim2, Mief2, Setx, Arap2, Ttc7, Oxct1, Lif, Carmil1, Arhgef37, Wrn, Sfi1, Purg, Myo5b, Zbtb25, Zbtb1, Fam227a, Cby1, Wnk1, Parp2, A4galt, Rgs3,
Cers2, Anxa9, Rhbdf1, Smyd2, Slc1a4, Skil, Lmna, Ankrd46, Fadd, C1qtnf6, Atp10d, Prpf3, Efcab14, Ctnnal1, Tk1, Sugp2, Armc6, Afmid, Ppara, Wdr4, Tbc1d2, Irak2, Epop, Phb2, Emg1,
Dock5, Bcl2l11, Sgk2, Herpud2, Plekhf2, Limk1, Gaa, Dab2ip, Rasgef1b, Me2, Fzd5, Ssh1, Myo10, Depdc7, Adig, Pelp1, Rab5c, Spryd4, Zmym2, Tmem19, Ltbr, Hmgn2, Agl, Usp10, Myl4,
Chd8, Vav2, Pdgfa, Nedd1, Esrp2, Ddah1, Abcb10, Tbc1d10c, Spint2, Ppp1ca, Pacs2, Mogs, Faap100, Pcgf5, Hap1, Gls, Tm2d1, Rhou, Mphosph10, Mcee, Fbxo27, Surf6, Paox, Ndfip1, Vwa8,
Dynlt4, Shtn1, Entpd1, Phc2, Adgrg6, Disp2, Cdkn2c, Ptpn6, Plpp1, Lrrfip1, Shoc2, Septin2, Nudt18, Kdm5b, Hdlbp, Ep300, Bbip1, Pgrmc2, Eml1, Smc5, Med23, Spaca4, Set, Pcgf2, Kcnk6,
Epb41, Cyb5r2, Tns1, Samm50, Rufy4, Carm1, Llgl1, Atp6v0d1, Ugcg, Tpt1, Pla2g15, Nr1h2, Lrig3, Hps6, Smarcd2, Rras2, Arhgef3, Rarg, Ppp1r8, Marcksl1, Il17d, Elf2, C1galt1, A630095N17Rik, Vamp4,
Fxr2, Batf3, Zfand6, Plekha1, Pik3r1, Dnajb14, Prorsd1, Mthfsl, Kbtbd7, Ap5b1, Zfand1, Ift54, Snx21, Nutf2, Crocc, Uvssa, Synj2, Setd2, Ppp1r2, Osbpl2, Nfkbia, Klf10, Dnajb1, Cobll1, Stk38l,
Pcmtd1, Chpt1, Bfsp1, Smim8, Gpr137b, Gigyf2, Eps8l2, Deaf1, Atp8a1, Zhx2, Zbtb45, Uap1, Tmem229b, Nup107, Nsun6, Ldlrap1, Cds2, Trim65, Slc41a2, Cdyl2, Capn7, Srebf2, Pecam1, Ckap4, Atp1b3,
Rmdn2, Il2rb, Fech, Cep135, Slc35a5, Sgms2, Patj, Myo6, Lrrk1, Jag1, Far1, Atg3, Fbxl3, Chst12, Zfp341, Ttll5, Thumpd3, Rnaset2b, Rnaset2a, Frs2, Erg28, Elf5, Eif4e, Ccdc69, Atxn2,
P2rx4, Kctd6, Galnt1, Fgfr2, Exoc6, Tektip1, Tcte2, Neo1, Mgat5, Igf2bp2, Furin, Birc6, Afdn, Acp7, Tuba1b, Speg, Smad3, Rab3d, Psen2, Det1, Zfp688, Slc39a13, Sdha, Rsph3b, Naa30,
Ccdc127, Osbpl1a, Inhbe, Glis1, Dlk2, Zmym5, Vgll3, Trak2, Tinagl1, Pdk1, Lsm4, Iba57, Gltp, Crybg1, Rusc2, Rapgef5, Gsn, Gabarap, Ankrd44, Zfand5, Tnfaip1, Prkch, Pkp4, Nfe2l2, Ift20,
Eci1, Dyrk3, Larp1, Coq10b, Cant1, Wipf3, Tgfbrap1, Nbeal1, Map2k7, Gyg1, Grb10, Gm2237, Cacfd1, Akap19, Rfc4, Kbtbd2, Abca3, Abca17, Zc3h7a, Ugp2, Prdm15, Slc60a2b, Gca, Extl1, Elovl1,
Drc8, Cldn12, Odaph, Clybl, Usf1, Surf4, Stkld1, Rasa2, Marveld2, Hcn3, Clmb, Rsph3a, Osbpl8, Cul7, Cmtm7, Atp8b1, Ubtd2, Snx25, Pttg1ip, Lmbrd1, Gsx1, Gcat, Fblim1, Wdr1, Tubb4b,
Tom1l1, Prkcz, Nucb2, B4galt1, Pstk, Il1rap, Hsf4, Ddhd1, Crebl2, Srrd, Sowahb, Hps4, Gpx1, Gpt2, Fxyd5, Farp1, Elac1, Ulk3, Tubg2, Taf11, Gga1, Anks1, Tmem265, Sspn, Nin,
Fbxo3, 4931422A03Rik, Vps26c, Usp6nl, Thnsl1, Spata4, Shisa4, Rdh10, Pcyox1l, Enkur, Chrnb1, Tmem64, Six5, Psap, Ccdc88a, Nudcd3, Acads, Tet3, Ssh2, Spint1, Sharpin, Rom1, Rcan3, Ntn4, Maf1,
Jak2, Hrk, Gpsm2, Galnt9, Eml3, Asb8, Akap1, Tmem214, Rnf141, Phlda3, Park7, Nup42, Irf2bp2, Cipc, Cep131, Tgif2, Ptp4a2, Prkag2, Plbd2, Nudt9, Trp53inp1, Tm7sf2, Rhobtb1, Ccser1, Azin1,
A930033H14Rik, Troap, Trmt2a, Ranbp1, Rab43, Nup58, Mex3b, Fgf9, Tnk2, Slc25a16, Prep, Gorasp2, Gnai3, Siral2, Arnt, Anks6, Ube2o, Sash1, Rcc2, Lrp8, Gne, Dennd11, Zfp398, Slc25a29, Schip1,
Rcor3, Polrmt, Pick1, Lrrc8d, Ascc3, Zfp148, Serp1, Sdk1, Sdf4, Pafah1b1, Eif2a, B3galt6, Thyn1, Slc30a1, Serf2, Ogfod3, Numa1, Kif13a, Hexd, Sack1g, Eomes, Chchd6, Amz2, Acad8, Panx1,
Btrc, 2300009A05Rik, Zfp692, Zfp639, Umps, Strn, Inpp5e, Fkbp9, Arfgef1, Vps37c, Stx7, Rnf31, Psme2, Pgap1, Marchf8, Lyrm4, Fars2, Eeig2, Apc2, Vapa, Tdp1, Slc27a4, Satb2, Psma4, Pcyt1a,
AY074887, Spast, Proser3, Obsl1, Noxo1, Mrps2, Inha, Ing5, Hspb6, Gfer, Erdr1x, Baiap2l1, Atp1a1, Smad7, Itpa, Gstm6, Faim, Rapgefl1, Herc3, Gbp3, Ammecr1l, Wfikkn1, Tjp2, Proser2, Pla2g12a,
Phf21b, Myo7a, H4c8, Apbb1ip, Alad, Mybl2, Mthfs, Mideas, Heca, Fitm2, Tbc1d4, Slc25a47, Gm13290, Gm13289, Gm13285, Cd47, Trip10, Tmem150a, Sesn1, Sema4d, Rundc3a, Prkra, Ppp4r1, Qtman, Eci2,
Dst, Dmwd, Nxpe3, Nr2c2, Nfil3, Dock8, Actr2, Tfap2c, Sdc4, Rasal2, Polr3d, Ctbp1, Asxl1, Insig2, Fabp5, Ankrd28, Zbtb16, Ttyh2, Spon2, Lrrc47, Lig3, Gse1, Cdk14, Ccdc68, Triobp,
Stat3, Rps6ka5, Habp4, Gimap9, Slc44a2, Sbk1, Rin1, Wdr53, Tor1aip2, Tor1aip1, Slc35a4, Sh3bp2, Pgap6, Frat1, Fbxo45, Cntln, Apbb3, 3110040N11Rik, Twsg1, Slc25a35, Prickle1, F8a, Cdh1, Atf3, 1110002E22Rik,
Tmbim4, Rnf185, Gfod2, Gch1, Pip4k2a, Nrarp, Nacc2, Lrig2, Csgalnact2, N4bp1, Eif1ax, Chuk, Top3b, Tigar, Sqle, Smad6, Mov10, Mllt6, Galnt18, Chd1, Sinhcaf, Rhobtb3, Rcor2, Dnase1l3, Serpinb6a,
Ripk1, Plekha5, Gstm7, Esyt2, Zfp800, Timp2, Retreg2, Rap1gds1, Mettl23, Fasl, Dusp8, Cnppd1, Cers5, Larp1b, Gfod1, Phactr1, Pdia5, Lpgat1, Helz, Cables2, Aplf, Nyap1, Ipmk, Esrp1, Cyth1,
Cep170b, Arfgap1, Zfp433, Sdhaf2, Rai1, Gm32687, Fa2h, Dhrs13, Cpsf7, Cpne2, Spag7, Itih4, Grin2d, Cdk2ap1, Wnt9a, Rac3, Slc68a1, Usp42, Rassf3, Impdh1, H4c6, Zfp41, Zfp3, Tmem250, Fam169a,
Elf3, Sertad2, Slc25a28, Abhd16b, Rcbtb1, Ncoa7, Abca2, Tlcd5, Exd1, Chp1, Lrba, Cgrrf1, Ccnj, Rab11fip3, Pink1, Utp23, Ndrg1, Gnptab, Glul, Fbxo17, Cep68, Ppdpf, Trnau1ap, Nr2c1, Ifih1,
Enho, Efnb2, Mmd
